Cholera Infantum
Homo sapiens, DisGeNET, all sources

UMLS: C1565321
Class: Disease or Syndrome

Score 0.3 or more (12):
- CCK (cholecystokinin)
- ABCC2 (ATP binding cassette subfamily C member 2)
- CSF3 (colony stimulating factor 3)
- EDN1 (endothelin 1)
- GAST (gastrin)
- MTHFR (methylenetetrahydrofolate reductase)
- MTR (5-methyltetrahydrofolate-homocysteine methyltransferase)
- MYLK (myosin light chain kinase)
- NFE2L2 (NFE2 like bZIP transcription factor 2)
- POMC (proopiomelanocortin)
- KEAP1 (kelch like ECH associated protein 1)
- CHD8 (chromodomain helicase DNA binding protein 8)
